# EJM

Organism: Homo sapiens
Source: Harmonizome dataset COSMIC Cell Line Gene CNV Profiles
Set type: cell line
Association: gene-cell line associations by copy number variation of gene across cell lines
Measurement: copy number variation by microarray

cell line derived from haematopoietic_and_lymphoid_tissue (Cancer Cell Line Encyclopedia)

High copy number (3):
- SPATA32 (spermatogenesis associated 32)
- MAP3K14-AS1 (MAP3K14 antisense RNA 1)
- MAP3K14 (mitogen-activated protein kinase kinase kinase 14)

Low copy number (4):
- SEMA3D (semaphorin 3D)
- BCR (BCR activator of RhoGEF and GTPase)
- IGHD (immunoglobulin heavy constant delta)
- ZNF705B (zinc finger protein 705B)
